Organism: Rattus norvegicus
Source: Gene Ontology annotations
Aspect: molecular function
Evidence codes: EXP inferred from experiment; IBA biological aspect of ancestor; IDA direct assay; IEA electronic annotation; IMP mutant phenotype; ISO sequence orthology; ISS sequence or structural similarity

Genes annotated directly (15):
- Acsbg1 (acyl-CoA synthetase bubblegum family member 1): enables, EXP PMID:11381125; IEA; ISS; IBA; 1 more
- Acsbg2 (acyl-CoA synthetase bubblegum family member 2): enables, IEA; ISS; IBA; ISO
- Acsbg3 (acyl-CoA synthetase bubblegum family member 3): enables, IEA; IBA
- Acsl1 (acyl-CoA synthetase long-chain family member 1): enables, IDA PMID:10198260; IDA PMID:10749848; IDA PMID:11319222; IDA PMID:28209804; 2 more
- Acsl3 (acyl-CoA synthetase long-chain family member 3): enables, EXP PMID:15683247; EXP PMID:19737935; IDA PMID:28209804; IDA PMID:8663269; 4 more
- Acsl4 (acyl-CoA synthetase long-chain family member 4): enables, IMP PMID:23766516; IDA PMID:28209804; IDA PMID:9096315; IEA; 5 more
- Acsl5 (acyl-CoA synthetase long-chain family member 5): enables, IMP PMID:22633490; IDA PMID:28209804; IDA PMID:9722683; IEA; 1 more
- Acsl6 (acyl-CoA synthetase long-chain family member 6): enables, IDA PMID:1569043; IDA PMID:28209804; IEA; ISO
- Acsm1 (acyl-CoA synthetase medium-chain family member 1): enables, ISO
- Slc27a1 (solute carrier family 27 member 1): enables, IEA; ISS; ISO
- Slc27a2 (solute carrier family 27 member 2): enables, IMP (has input tetracosanoic acid) PMID:10640429; IDA PMID:8939997; IEA; IBA; 1 more
- Slc27a3 (solute carrier family 27 member 3): enables, IEA; IBA; ISO
- Slc27a4 (solute carrier family 27 member 4): enables, IEA; ISO
- Slc27a5 (solute carrier family 27 member 5): enables, IEA; IBA
- Slc27a6 (solute carrier family 27 member 6): enables, IEA; IBA

GO term: long-chain fatty acid-CoA ligase activity
Catalysis of the reaction: a long-chain fatty acid + ATP + CoA = a long-chain fatty acyl-CoA + AMP + diphosphate. A long-chain fatty acid has an aliphatic tail containing 13 to 22 carbons.
Identifier: GO:0004467
Synonyms: long-chain acyl-CoA synthetase activity; long-chain-fatty-acid-CoA ligase activity; long-chain-fatty-acyl-CoA synthetase activity
Parent terms: is a fatty acid-CoA ligase activity
Child terms with annotated genes: arachidonate-CoA ligase activity (9); palmitoyl-CoA ligase activity (2); oleoyl-CoA ligase activity (4)
